Structure: ABalapaaaa
Species: Caenorhabditis elegans
Database: Alliance of Genome Resources curated wild-type expression
Description: embryonic cell
Identifier: WBbt:0006002
Parent terms: is a embryonic cell

Genes expressed here (3):
- egl-18 (Putative transcription factor egl-18): (Nematoda Life Stage, in situ reporter) PMID:11532911
- elt-6 (Transcription factor elt-6): (Nematoda Life Stage, in situ reporter) PMID:11532911
- hlh-34 (Helix-loop-helix 34): (comma embryo Ce, in situ reporter) PMID:34604715
